ZNF681 (zinc finger protein 681)
Homo sapiens, ChEA3 tissue library, cervix

Content: genes co-expressed with the factor in samples of this tissue

Co-expressed genes (300):
ELOC, SFR1, RIT1, MTRNR2L3, STK17B, PNPLA8, IL2RG, MRPS33, TANK, SNX10, BMPR1B, ANKRD22, OSER1, ELF1, LAMTOR3, DNAJB6, HPSE, CLDND1, AC105339.1, ATP6V1G1, MT1G, TUT7, SERPINA1, RP11-1046B16.1, RAB8B,
LPXN, FCER1G, ARFGAP3, ADAMDEC1, JMJD1C, PARP11, FCRL2, CLIC2, ATG3, TXN, APOC1, NBN, DAPP1, UBE2W, SLAMF7, KGD4, EYA3, CD274, CDC26, SLC9A4, SHOC2, SLC31A2, ZNF93, TFEC, KCNJ15,
ARHGAP25, AC090498.1, ING3, ARSK, RP11-346I3.2, ARL13B, SLAMF9, TMEM50B, NUMB, RP11-139K1.2, RASGEF1B, AC069542.1, C1orf54, ZNF267, KBTBD8, ADGRE3, DNAJC5B, CCL22, CTC-338M12.13, AC005176.2, PTGS2, RP2, PSTPIP2, FTH1P4, ELOVL7,
CCL3, CWC22, CLEC4D, GPBP1, RPL21P126, HAMP, APOBEC3D, LY96, SNRPB2, SIGLEC15, RBIS, UBE2N, CH17-8C20.5, RP5-859M6.1, RP11-209M4.1, STEAP2, CNTRL, CCNB3P1, NEDD4L, CSTA, AC016739.2, NRXN3, POMP, RP11-570L14.1, RPL21P11,
PLEK, MMP10, PPIL4, AQP9, TPRKB, SLAMF1, TNFAIP6, ABRACL, ZNF708, COX17, C9orf72, ARHGAP15, Z97634.3, PPP2R3C, CLEC4E, FBXO6, MANSC1, ZFAND2A, RP11-382D8.5, CAPZA2, ZNF599, DNAJC3, GRM6, MAP3K13, SELENOK,
CASP1, BTNL9, MORC3, YPEL5, MTND2P12, MAEA, SPINK1, GPR84, BCL2A1, IL1B, FCAR, NPC2, RP11-745O10.4, FXN, RPL24P4, EIF1B, ST3GAL6, CD48, RNF13, LRRC28, LILRA6, RBX1, NEUROD2, MT1H, HLA-DMA,
SENP7, SYK, RP11-1348G14.1, PUS10, IL7R, KLRB1, SEC61G, PHF11, ITGAX, PLGRKT, KCNJ2, GALNT4, ETFBKMT, PSME2, SINHCAFP3, AL513523.1, AL513523.2, MYL12A, CTB-167G5.6, HIKESHI, SNAP23, LRRC69, RNF141, SLAMF8, CYP4F8,
CNIH4, TMEM126A, DAD1, ABI1, SDCBP, TLE4, ULBP2, CD86, ATF7IP2, RP11-48B14.1, MMP9, IAH1, SERPINB9, MRPS18C, SPP1, OR7D2, CMTM7, DNTTIP2, AC073055.2, NFKB1, NRIP3, IGSF6, CD40, RPL36A-HNRNPH2, RPS12P28,
NRBF2, CYRIA, LIMS1, CD53, AIM2, INIP, GMFB, BCL2L15, UBXN2A, PSMA6, ZPR1, FPR3, CD300E, SNAPC1, CGRRF1, CLEC2B, MAFF, RP11-731J8.1, CAMK2B, TREM1, LYN, RAB21, CASP4, ZNF701, COMMD6,
RPS18P12, GTF2B, ANKRD12, RP11-706O15.8, WTAP, TNFSF13B, TBC1D7, ZNF724, VPS29, PILRA, FUT2BP, KMO, ZNF90, TMEM35B, EIF1AXP1, HSPA6, PABPC3, TBK1, SDCCAG8, KLHL6, UBE2B, VPS26A, RABGEF1, CACYBPP2, EVI2A,
USP15, DNAAF6, CIBAR1P2, ZCCHC10, IL1RN, AC006386.1, AC012005.1, SS18L2, HAVCR2, SEC62, RPS18P9, BIRC3, LCP1, ZNF527, BNIP3P28, CTB-63M22.1, DYNLT1, GRIN2B, LCMT2, NFKBID, PLAUR, GTF2H5, LILRA3, FBXO33, CLEC7A,
EREG, DUSP6, CXCL5, GPAT3, GNG10, EPSTI1, RASGRP3, ATP5PF, RGS2, TMEM154, CCL4, WBP4, AP000936.1, USP16, SLC25A21, BAZ1A, RPL31P11, RP11-705C15.2, GTF2F2, CYB5A, MTND1P23, PIK3AP1, TYROBP, GPR132, RPL34
